Organism: Gallus gallus
Source: Gene Ontology annotations
Aspect: cellular component
Evidence codes: IBA biological aspect of ancestor

Genes annotated directly (2):
- GLE1 (GLE1 RNA export mediator): part of, IBA
- NUP98 (nucleoporin 98): part of, IBA

GO term: nuclear pore cytoplasmic filaments
Filamentous extensions on cytoplasmic face of the nuclear pore complex (NPC). In S. cerevisiae, Nup159p, Nup82p, and Nup42p contribute to the cytoplasmic filaments. In vertebrates, Nup358 is a major component.
Identifier: GO:0044614
Synonyms: cytoplasmic fibers of the NPC; cytoplasmic fibers of the nuclear pore complex
Parent terms: is a nuclear protein-containing complex; part of nuclear pore
